Compound: KYNURENINE
Species: Homo sapiens
Database: Probes & Drugs

Targets (5):
- FBXO3 (F-box protein 3): biochemical pActivity 4.75
- FFP: biochemical pActivity 4.08
- KDM4E (lysine demethylase 4E): biochemical pActivity 4.55
- MAPT (microtubule associated protein tau): biochemical pActivity 5.0
- RORC (RAR related orphan receptor C): biochemical pActivity 4.72
